Organism: Homo sapiens
Source: MSigDB 2026.2.Hs, Human Phenotype Ontology

Members (5):
- CD244 (CD244 molecule)
- CIITA (class II major histocompatibility complex transactivator)
- IL10 (interleukin 10)
- NFKBIL1 (NFKB inhibitor like 1)
- SLC22A4 (solute carrier family 22 member 4)

Gene set: HP_ANTI_CITRULLINATED_PROTEIN_ANTIBODY_POSITIVITY
Anti-citrullinated protein antibody positivity. The presence autoantibodies in the serum that react do different citrullinated antigens, including filaggrin, fibrinogen, vimentin and collagen. [https://orcid.org/0000-0003-0113-912X, PMID:21713412, PMID:27824549]
Exact source: HP:0033034
